Set: PRKAR2B
Species: Homo sapiens
Database: Harmonizome dataset Pathway Commons Protein-Protein Interactions
Description: protein kinase, cAMP-dependent, regulatory, type II, beta. cAMP is a signaling molecule important for a variety of cellular functions. cAMP exerts its effects by activating the cAMP-dependent protein kinase, which transduces the signal through phosphorylation of different target proteins. The inactive kinase holoenzyme is a tetramer composed of two regulatory and two catalytic subunits. cAMP causes the dissociation of the inactive holoenzyme into a dimer of regulatory subunits bound to four cAMP and two free monomeric catalytic subunits. Four different regulatory subunits and three catalytic subunits have been identified in humans. The protein encoded by this gene is one of the regulatory subunits. This subunit can be phosphorylated by the activated catalytic subunit. This subunit has been shown to interact with and suppress the transcriptional activity of the cAMP responsive element binding protein 1 (CREB1) in activated T cells. Knockout studies in mice suggest that this subunit may play an important role in regulating energy balance and adiposity. The studies also suggest that this subunit may mediate the gene induction and cataleptic behavior induced by haloperidol. [provided by RefSeq, Jul 2008] (NCBI Entrez Gene Database, 5577)
Link: http://www.ncbi.nlm.nih.gov/gene/5577
Set type: interacting protein
Association: protein-protein associations from low-throughput or high-throughput protein-protein interaction data
Measurement: association by data aggregation

Genes (126):
ACTB, ADCY1, ADCY10, ADCY2, ADCY3, ADCY4, ADCY5, ADCY6, ADCY7, ADCY8, ADCY9, AJUBA, AKAP1, AKAP10, AKAP11, AKAP14, AKAP19, AKAP4, AKAP5, AKAP7, AKAP9, ALB, ARFGEF2, AURKA, CACNA1A,
CACNA1B, CACNA1E, CACNB1, CALM1, CCT2, CCT3, CCT8, CDK11A, CDK11B, CDK5RAP2, CFAP91, CMBL, CPOX, CREB3L1, CREB3L2, CREB3L3, CREB3L4, CREB5, DCAF7, DYNLL1, DYRK1A, EEF1A1, FASN, FLNA, FUS,
GAPDH, GCDH, GCH1, GLI1, GLI3, GNAI1, GNAI2, GNAI3, GNAL, GNAS, GNAZ, GPR161, GRM2, GRM3, HADH, HNRNPR, HSP90AA1, HSP90AB1, HSPA1B, HSPA1L, HSPA6, HSPA8, HSPD1, IFT122, IFT140,
KCNK3, KCNK9, LASP1, LDHA, LDHB, MAP2, MAPRE1, NBEA, NXPE4, PALM2AKAP2, PDE4DIP, PPP1R1B, PRKACA, PRKACB, PRKACG, PRKAR1A, PRKAR1B, PRKAR2A, PRKG1, PTGR3, PYCR2, RPL18, RPL4, RPS18, RPS2,
RPS3, RYR2, SNAP23, SNAP25, SNAP29, SOX2, STX3, SUFU, SYNCRIP, TNFRSF1A, TRAP1, TTC21B, TUBB, TUBB4B, TUBB8, TULP3, UBC, USO1, VAMP1, VAMP2, VAMP3, VAMP8, VAPA, VAPB, WDR19,
WDR35
